Compound: CHEMBL144757
Species: Homo sapiens
Database: DSigDB
Evidence: ChEMBL activity

Targets (1):
- TERT (telomerase reverse transcriptase)
